Organism: Macaca mulatta
Source: Gene Ontology annotations
Aspect: biological process
Evidence codes: IEA electronic annotation

Genes annotated directly (1):
- PNPO (pyridoxamine 5'-phosphate oxidase): involved in, IEA

GO term: pyridoxine biosynthetic process
The chemical reactions and pathways resulting in the formation of pyridoxine, 2-methyl-3-hydroxy-4,5-bis(hydroxymethyl)pyridine, one of the vitamin B6 compounds.
Identifier: GO:0008615
Synonyms: pyridoxine anabolism; pyridoxine biosynthesis; pyridoxine formation; pyridoxine synthesis
Parent terms: is a pyridoxine metabolic process; is a vitamin B6 biosynthetic process
